microRNA set: RNF220
Species: Homo sapiens
Database: miEAA, NPInter mature

microRNAs (91):
hsa-miR-3529-5p, hsa-miR-30a-3p, hsa-miR-19b-2-5p, hsa-miR-4270, hsa-miR-1287-5p, hsa-miR-622, hsa-miR-592, hsa-miR-367-3p, hsa-miR-30e-3p, hsa-miR-493-5p, hsa-miR-140-3p, hsa-miR-196b-3p, hsa-miR-30c-2-3p, hsa-miR-1268a, hsa-miR-1231, hsa-miR-378b, hsa-miR-601, hsa-miR-520d-3p, hsa-miR-602, hsa-miR-362-3p, hsa-miR-613, hsa-miR-423-3p, hsa-miR-711, hsa-miR-1286, hsa-miR-494-3p,
hsa-miR-379-3p, hsa-miR-151b, hsa-miR-130a-3p, hsa-miR-3202, hsa-miR-487a-3p, hsa-miR-1827, hsa-miR-130b-3p, hsa-miR-936, hsa-miR-654-3p, hsa-miR-4286, hsa-miR-3192-5p, hsa-miR-765, hsa-miR-206, hsa-miR-29b-1-5p, hsa-miR-181a-2-3p, hsa-miR-297, hsa-miR-185-3p, hsa-miR-19b-1-5p, hsa-miR-2110, hsa-miR-524-3p, hsa-miR-3197, hsa-miR-422a, hsa-miR-496, hsa-miR-1253, hsa-miR-2116-3p,
hsa-miR-762, hsa-miR-665, hsa-miR-219a-5p, hsa-miR-20b-3p, hsa-miR-149-3p, hsa-miR-4314, hsa-miR-93-3p, hsa-miR-2115-3p, hsa-miR-378a-3p, hsa-miR-30d-3p, hsa-miR-466, hsa-miR-3165, hsa-miR-3189-3p, hsa-miR-154-3p, hsa-miR-636, hsa-miR-432-3p, hsa-miR-940, hsa-miR-493-3p, hsa-miR-656-3p, hsa-miR-30c-1-3p, hsa-miR-151a-3p, hsa-miR-21-3p, hsa-miR-877-3p, hsa-miR-329-3p, hsa-miR-4306,
hsa-miR-615-3p, hsa-miR-3193, hsa-miR-1292-5p, hsa-miR-4313, hsa-miR-3180-3p, hsa-miR-198, hsa-miR-218-1-3p, hsa-miR-30b-3p, hsa-miR-455-3p, hsa-miR-543, hsa-miR-485-3p, hsa-miR-378c, hsa-miR-186-3p, hsa-miR-6884-5p, hsa-miR-649, hsa-miR-623
